Organism: Rattus norvegicus
Source: Gene Ontology annotations
Aspect: molecular function
Evidence codes: IBA biological aspect of ancestor; IEA electronic annotation; ISO sequence orthology; ISS sequence or structural similarity

Genes annotated directly (2):
- Uba2: contributes to, ISO | enables, IEA; IBA; ISO
- Sae1: contributes to, ISS; IEA; ISO | enables, IBA

GO term: SUMO activating enzyme activity
Catalysis of the activation of the proteolytically processed small ubiquitin-related modifier SUMO, through the formation of an ATP-dependent high-energy thiolester bond.
Identifier: GO:0019948
Synonyms: SMT3 activating enzyme; SUMO E1 activator enzyme
Parent terms: is a ubiquitin-like modifier activating enzyme activity
